# HP_DECREASED_CIRCULATING_IGG_SUBCLASS_CONCENTRATION

Organism: Homo sapiens
Source: MSigDB 2026.2.Hs, Human Phenotype Ontology

Decreased circulating IgG subclass concentration. A reduction below the normal concentration of a subclass of immunoglobulin G (IgG) in the blood. [PMID:17910333]

Members (16):
SH3KBP1, IKZF2, KDM6A, ADA, IKBKG, PIK3R1, CTPS1, KMT2D, CD3G, PIK3CD, ATM, IFIH1, CD247, RNF113A, CR2, EPG5

Exact source: HP:0032135
